Organism: Homo sapiens
Source: Human Phenotype Ontology gene annotations

Genes with this phenotype in their diseases (28):
- POMGNT1 (protein O-linked mannose N-acetylglucosaminyltransferase 1 (beta 1,2-)): muscular dystrophy-dystroglycanopathy (congenital with brain and eye anomalies), type A3 (OMIM:253280)
- NCAPG2 (non-SMC condensin II complex subunit G2): Khan-Khan-Katsanis syndrome (OMIM:618460, 2/4)
- GLIS3 (GLIS family zinc finger 3): neonatal diabetes mellitus with congenital hypothyroidism (OMIM:610199, 4/6)
- TWIST1 (twist family bHLH transcription factor 1): Saethre-Chotzen syndrome (OMIM:101400)
- POMT2 (protein O-mannosyltransferase 2): muscular dystrophy-dystroglycanopathy (congenital with brain and eye anomalies), type A2 (OMIM:613150, 2/3); muscular dystrophy-dystroglycanopathy (congenital with brain and eye anomalies), type A1 (OMIM:236670)
- LTBP2 (latent transforming growth factor beta binding protein 2): Congenital glaucoma (ORPHA:98976, frequent)
- NDP (norrin cystine knot growth factor NDP): Norrie disease (OMIM:310600, 1/2); Persistent hyperplastic primary vitreous (ORPHA:91495, occasional)
- MAB21L1 (mab-21 like 1): Cerebello-oculo-facio-genital syndrome (ORPHA:495875, frequent); cerebellar, ocular, craniofacial, and genital syndrome (OMIM:618479, 1/1)
- ATOH7 (atonal bHLH transcription factor 7): persistent hyperplastic primary vitreous, autosomal recessive (OMIM:221900); Persistent hyperplastic primary vitreous (ORPHA:91495, occasional)
- FZD4 (frizzled class receptor 4): Persistent hyperplastic primary vitreous (ORPHA:91495, occasional)
- AKT1 (AKT serine/threonine kinase 1): Proteus syndrome (ORPHA:744, occasional)
- FGFR2 (fibroblast growth factor receptor 2): Saethre-Chotzen syndrome (OMIM:101400)
- FUT8 (fucosyltransferase 8): congenital disorder of glycosylation with defective fucosylation 1 (OMIM:618005, 1/3)
- MYOC (myocilin): Congenital glaucoma (ORPHA:98976, frequent)
- LARGE1 (LARGE xylosyl- and glucuronyltransferase 1): muscular dystrophy-dystroglycanopathy (congenital with brain and eye anomalies), type A1 (OMIM:236670)
- POMT1 (protein O-mannosyltransferase 1): muscular dystrophy-dystroglycanopathy (congenital with brain and eye anomalies), type A1 (OMIM:236670)
- ADAMTSL1 (ADAMTS like 1): Microcephaly-facial dysmorphism-ocular anomalies-multiple congenital anomalies syndrome (ORPHA:521445, frequent)
- CYP1B1 (cytochrome P450 family 1 subfamily B member 1): glaucoma 3A (OMIM:231300); Congenital glaucoma (ORPHA:98976, frequent)
- FKRP (fukutin related protein): muscular dystrophy-dystroglycanopathy (congenital with brain and eye anomalies), type A1 (OMIM:236670)
- DAG1 (dystroglycan 1): Muscle-eye-brain disease with bilateral multicystic leucodystrophy (ORPHA:370997, occasional); muscular dystrophy-dystroglycanopathy (congenital with brain and eye anomalies), type A9 (OMIM:616538, 1/2)
- TEK (TEK receptor tyrosine kinase): Congenital glaucoma (ORPHA:98976, frequent)
- SBF2 (SET binding factor 2): Charcot-Marie-Tooth disease type 4B2 (ORPHA:99956, occasional)
- SIX6 (SIX homeobox 6): colobomatous optic disc-macular atrophy-chorioretinopathy syndrome (OMIM:212550, 1/2)
- GNAQ (G protein subunit alpha q): Sturge-Weber syndrome (OMIM:185300); Sturge-Weber syndrome (ORPHA:3205, occasional)
- PXDN (peroxidasin): anterior segment dysgenesis 7 (OMIM:269400, 3/11)
- SH3PXD2B (SH3 and PX domains 2B): Frank-Ter Haar syndrome (OMIM:249420, 1/1)
- FKTN (fukutin): muscular dystrophy-dystroglycanopathy (congenital with brain and eye anomalies), type A1 (OMIM:236670)
- OCRL (OCRL inositol polyphosphate-5-phosphatase): Oculocerebrorenal syndrome of Lowe (ORPHA:534, frequent)

Genes in whose patients this phenotype was looked for and not seen (1):
- LTBP2 : microspherophakia and/or megalocornea, with ectopia lentis and with or without secondary glaucoma (OMIM:251750, 0/5)

Phenotype: Buphthalmos
Diffusely large eye (with megalocornea) associated with glaucoma.
Identifier: HP:0000557
Synonyms: Enlarged eyeball
Parent terms: is a Developmental glaucoma; is a Abnormally large globe
